microRNA set: negative regulation of translation (GO:0017148)
Species: Mus musculus
Database: miEAA, GO Annotations indirect mature

microRNAs (207):
mmu-miR-132-3p, mmu-miR-410-3p, mmu-miR-129-5p, mmu-miR-302b-3p, mmu-miR-466i-5p, mmu-miR-3085-3p, mmu-miR-543-3p, mmu-miR-712-5p, mmu-miR-185-5p, mmu-miR-451a, mmu-miR-338-3p, mmu-miR-124-3p, mmu-miR-92a-3p, mmu-miR-301b-3p, mmu-miR-5135, mmu-miR-7a-5p, mmu-miR-741-3p, mmu-miR-1941-3p, mmu-miR-466l-3p, mmu-miR-466i-3p, mmu-miR-466q, mmu-miR-3065-5p, mmu-miR-188-3p, mmu-miR-26a-5p, mmu-let-7c-5p,
mmu-miR-199a-5p, mmu-miR-3086-3p, mmu-miR-139-5p, mmu-miR-3073a-5p, mmu-miR-181a-5p, mmu-miR-297b-5p, mmu-miR-717, mmu-miR-466d-5p, mmu-miR-696, mmu-miR-20b-5p, mmu-miR-706, mmu-miR-876-5p, mmu-miR-5120, mmu-miR-1952, mmu-miR-149-5p, mmu-miR-291a-3p, mmu-miR-302d-3p, mmu-miR-1b-5p, mmu-miR-1192, mmu-miR-367-3p, mmu-miR-343, mmu-miR-673-3p, mmu-miR-25-3p, mmu-miR-24-3p, mmu-miR-503-5p,
mmu-miR-5124a, mmu-miR-223-3p, mmu-miR-466b-3p, mmu-miR-670-5p, mmu-let-7a-5p, mmu-miR-1193-3p, mmu-miR-302a-3p, mmu-miR-15a-5p, mmu-miR-301a-3p, mmu-miR-532-3p, mmu-miR-136-5p, mmu-miR-1a-3p, mmu-miR-5098, mmu-miR-709, mmu-miR-466a-3p, mmu-miR-1931, mmu-miR-465b-5p, mmu-miR-466c-3p, mmu-miR-3108-5p, mmu-miR-297c-5p, mmu-miR-106a-5p, mmu-miR-297a-5p, mmu-miR-181c-5p, mmu-miR-1897-5p, mmu-miR-19b-3p,
mmu-miR-3057-3p, mmu-miR-322-5p, mmu-miR-125b-2-3p, mmu-miR-129-1-3p, mmu-miR-665-3p, mmu-miR-181b-5p, mmu-miR-340-5p, mmu-miR-1195, mmu-miR-1912-3p, mmu-miR-568, mmu-miR-466o-3p, mmu-miR-466m-3p, mmu-miR-668-3p, mmu-miR-125b-5p, mmu-miR-34c-5p, mmu-miR-466h-5p, mmu-miR-467g, mmu-miR-466p-3p, mmu-let-7e-5p, mmu-miR-883b-3p, mmu-miR-93-5p, mmu-miR-351-5p, mmu-miR-3473d, mmu-miR-295-3p, mmu-miR-1964-5p,
mmu-miR-412-5p, mmu-miR-466k, mmu-miR-3572-3p, mmu-miR-1896, mmu-miR-130b-3p, mmu-miR-370-3p, mmu-miR-882, mmu-miR-324-3p, mmu-miR-759, mmu-miR-883a-3p, mmu-miR-721, mmu-miR-674-5p, mmu-miR-1198-5p, mmu-miR-130a-3p, mmu-miR-3473c, mmu-miR-205-5p, mmu-miR-106b-5p, mmu-miR-467f, mmu-miR-497a-5p, mmu-miR-1199-5p, mmu-miR-16-5p, mmu-miR-350-3p, mmu-miR-1894-5p, mmu-miR-363-3p, mmu-miR-664-3p,
mmu-miR-206-3p, mmu-miR-1897-3p, mmu-miR-883a-5p, mmu-miR-3470b, mmu-miR-125a-5p, mmu-miR-20a-5p, mmu-miR-3102-3p, mmu-miR-466e-3p, mmu-miR-3087-3p, mmu-miR-5128, mmu-miR-653-5p, mmu-miR-2183, mmu-miR-30e-5p, mmu-miR-342-3p, mmu-miR-143-3p, mmu-miR-3962, mmu-miR-224-5p, mmu-miR-3082-5p, mmu-miR-362-5p, mmu-miR-7b-5p, mmu-miR-669m-3p, mmu-miR-216b-5p, mmu-miR-3089-5p, mmu-miR-217-5p, mmu-miR-129-2-3p,
mmu-miR-466m-5p, mmu-miR-455-5p, mmu-miR-679-3p, mmu-miR-466d-3p, mmu-miR-3060-3p, mmu-miR-362-3p, mmu-miR-694, mmu-miR-669f-3p, mmu-miR-455-3p, mmu-miR-190a-5p, mmu-miR-383-5p, mmu-miR-3064-5p, mmu-miR-425-5p, mmu-miR-344d-3p, mmu-miR-495-3p, mmu-miR-466n-3p, mmu-miR-195a-5p, mmu-miR-294-3p, mmu-miR-374b-5p, mmu-miR-34b-5p, mmu-miR-181d-5p, mmu-miR-1298-5p, mmu-miR-17-5p, mmu-miR-19a-3p, mmu-miR-374c-5p,
mmu-miR-32-5p, mmu-miR-1960, mmu-miR-5116, mmu-miR-669m-5p, mmu-miR-466l-5p, mmu-miR-9-5p, mmu-miR-758-3p, mmu-miR-466j, mmu-miR-329-3p, mmu-miR-1907, mmu-miR-133a-5p, mmu-miR-466f-3p, mmu-miR-615-5p, mmu-miR-3075-5p, mmu-miR-465a-5p, mmu-miR-3074-5p, mmu-miR-5114, mmu-miR-3473a, mmu-miR-194-5p, mmu-miR-92b-3p, mmu-miR-15b-5p, mmu-let-7b-5p, mmu-miR-804, mmu-miR-541-5p, mmu-miR-297b-3p,
mmu-miR-369-3p, mmu-miR-465c-5p, mmu-miR-669c-3p, mmu-miR-3058-5p, mmu-miR-344e-3p, mmu-miR-128-3p, mmu-miR-760-5p
